RNA 3'-end processing
Rattus norvegicus, Gene Ontology annotations

Any process involved in forming the mature 3' end of an RNA molecule.

Identifier: GO:0031123
Synonyms: RNA 3' end processing
Parent terms: is a RNA processing
Child terms with annotated genes: mitochondrial RNA 3'-end processing (10); mRNA 3'-end processing (41); rRNA 3'-end processing (13); sno(s)RNA 3'-end processing (11); snRNA 3'-end processing (19); tRNA 3'-end processing (9); regulatory ncRNA 3'-end processing (2); co-transcriptional RNA 3'-end processing, cleavage and polyadenylation pathway (9)
Aspect: biological process
Evidence codes: IBA biological aspect of ancestor; IEA electronic annotation; ISO sequence orthology

Genes annotated directly (8):
- Lin28a (lin-28 RNA binding posttranscriptional regulator A): involved in, ISO
- Lin28b (lin-28 RNA binding posttranscriptional regulator B): involved in, ISO
- Papola (poly (A) polymerase alpha): involved in, IEA
- Papolb (poly(A) polymerase beta): involved in, IEA
- Papolg (poly(A) polymerase gamma): involved in, IEA
- Tent4a (terminal nucleotidyltransferase 4A): involved in, IBA
- Tut4 (terminal uridylyl transferase 4): involved in, IEA; ISO
- Tut7 (terminal uridylyl transferase 7): involved in, ISO

Further genes annotated to more specific terms (84):
- Dkc1 (dyskerin pseudouridine synthase 1)
- Paf1 (PAF1 component of Paf1/RNA polymerase II complex)
- Ints7 (integrator complex subunit 7)
- Hsd17b10 (hydroxysteroid (17-beta) dehydrogenase 10)
- Ssu72 (SSU72 homolog, RNA polymerase II CTD phosphatase)
- Fip1l1 (factor interacting with PAPOLA and CPSF1)
- Exosc4 (exosome component 4)
- Trmt10c (tRNA methyltransferase 10C, mitochondrial RNase P subunit)
- Ythdc1 (YTH N6-methyladenosine RNA binding protein C1)
- Pcf11 (PCF11 cleavage and polyadenylation factor subunit)
- Supv3l1 (Suv3 like RNA helicase)
- Sympk (symplekin scaffold protein)
- Eri2 (ERI1 exoribonuclease family member 2)
- Cpsf6 (cleavage and polyadenylation specific factor 6)
- Cpsf3 (cleavage and polyadenylation specific factor 3)
- Ints2 (integrator complex subunit 2)
- Exosc3 (exosome component 3)
- Cstf2t (cleavage stimulation factor subunit 2, tau variant)
- Ints1 (integrator complex subunit 1)
- Clp1 (cleavage factor polyribonucleotide kinase subunit 1)
- Zcchc8 (zinc finger CCHC-type containing 8)
- Tent4b (terminal nucleotidyltransferase 4B)
- Parn (poly(A)-specific ribonuclease)
- Cpsf7 (cleavage and polyadenylation specific factor 7)
- Tut1 (terminal uridylyl transferase 1, U6 snRNA-specific)
- Eri3 (ERI1 exoribonuclease family member 3)
- Cpsf2 (cleavage and polyadenylation specific factor 2)
- Cdc73 (cell division cycle 73)
- Angel2 (angel homolog 2)
- Nudt21 (nudix hydrolase 21)
- Cpsf4l2 (cleavage and polyadenylation specific factor 4 like 2)
- Exosc6 (exosome component 6)
- Usb1 (U6 snRNA biogenesis phosphodiesterase 1)
- Ints5 (integrator complex subunit 5)
- Rbfox2 (RNA binding fox-1 homolog 2)
- Exosc8 (exosome component 8)
- Ints14 (integrator complex subunit 14)
- Cpsf4 (cleavage and polyadenylation specific factor 4)
- Pnldc1 (PARN like ribonuclease domain containing exonuclease 1)
- Angel1 (angel homolog 1)
- Pnpt1 (polyribonucleotide nucleotidyltransferase 1)
- Elac1 (elaC ribonuclease Z 1)
- Zfp473 (zinc finger protein 473)
- Rprd1b (regulation of nuclear pre-mRNA domain containing 1B)
- Tent2 (terminal nucleotidyltransferase 2)
- Eri1 (exoribonuclease 1)
- Lsm11 (LSM11, U7 small nuclear RNA associated)
- Ints6 (integrator complex subunit 6)
- Zc3h3 (zinc finger CCCH type containing 3)
- Leo1 (LEO1 component of Paf1/RNA polymerase II complex)
- Elac2 (elaC ribonuclease Z 2)
- Rprd1a (regulation of nuclear pre-mRNA domain containing 1A)
- Ints8 (integrator complex subunit 8)
- Slbp (stem-loop histone mRNA binding protein)
- Larp7 (La ribonucleoprotein 7, transcriptional regulator)
- Cstf2 (cleavage stimulation factor subunit 2)
- Ints9 (integrator complex subunit 9)
- Toe1 (target of EGR1, exonuclease)
- Rps21 (ribosomal protein S21)
- LOC100359505 (40S ribosomal protein S21-like)
- Slbpl (stem-loop binding protein like)
- Fbl (fibrillarin rRNA 2'-O-methyltransferase)
- Exosc1 (exosome component 1)
- Cstf3 (cleavage stimulation factor subunit 3)
- Mtpap (mitochondrial poly(A) polymerase)
- Exosc2 (exosome component 2)
- Lsm10 (LSM10, U7 small nuclear RNA associated)
- Rexo5 (RNA exonuclease 5)
- Wdr33 (WD repeat domain 33)
- Exosc10 (exosome component 10)
- LOC100911093 (CCA tRNA nucleotidyltransferase 1, mitochondrial-like)
- Fbll1 (fibrillarin like rRNA 2'-O-methyltransferase 1)
- Ptcd1 (pentatricopeptide repeat domain 1)
- Trnt1 (tRNA nucleotidyl transferase 1)
- Cstf1 (cleavage stimulation factor subunit 1)
- Cpsf1 (cleavage and polyadenylation specific factor 1)
- Exosc9 (exosome component 9)
- Ssbl1 (small RNA binding exonuclease protection factor La like 1)
- Ssb (small RNA binding exonuclease protection factor La)
- Mblac1 (metallo-beta-lactamase domain containing 1)
- Ints11 (integrator complex subunit 11)
- Ints12 (integrator complex subunit 12)
- Rexo1 (RNA exonuclease 1 homolog)
- Cpsf4l (cleavage and polyadenylation specific factor 4-like)
